cerebral artery
Homo sapiens, Harmonizome dataset TISSUES Text-mining Tissue Protein Expression Evidence Scores

Any of the arteries supplying blood to the cerebral cortex. (BRENDA Tissue and Enzyme Source Ontology, BTO_0005205)

Set type: tissue
Association: protein-tissue associations from automated text-mining of biomedical literature
Measurement: association by text-mining

Genes (566):
PLAT, RBFOX3, FTCD, CASP3, DNTT, MMP9, SOD2, NOS3, BDNF, DCX, MAP2, MMD, EDN1, BAX, HSPA4, GFAP, TRPM4, AQP4, AIF1, CLDN5, TAC1, AKT1, GDNF, OCLN, EDA,
MMP2, NPY, KNG1, NES, PTGS2, IL1B, TNF, CALCA, ICAM1, GPX1, MPO, CSN3, GPX5, COPS2, GPX4, RTN4, FGF2, CAT, SYP, KCNMA1, ALB, SLC25A16, HMOX1, ANGPT1, TSPO,
PARP1, NGF, SLC8A2, CRCP, NOTCH3, AIFM1, SLC12A3, DECR1, PLG, SLC1A2, HMGB1, VIP, NOTCH4, JUN, ENO2, IL6, CREB1, VEGFA, FOS, GAP43, S100B, ITGAM, BCL2, BECN1, VWF,
CCL2, XRCC6, TRPC6, EDNRA, PROS1, RTN4R, GUCY2C, HIF1A, APOE, NPR1, SERPINC1, NFE2L2, NOTCH1, PPARG, MAPT, PTGIR, DPYSL2, IFT122, MRS2, TJP1, ADM, EPHX2, HSPA12B, NOX4, CASP9,
CNR1, ACHE, ADCYAP1, TLR4, DNAH8, SCO2, PDE5A, BCL2L1, STAT3, ACE, GRIN2B, EIF2AK3, SP6, HPCA, PEA15, CHAT, MAPK8, BMP7, RHCE, MLX, PANX1, SELP, ITGA2B, UNC5B, MAPK3,
CASP8, RHD, KCNMB1, SELE, TRPC3, F5, NGB, F3, SLC8A1, IL1RN, CD68, PPP1R12A, KCNK9, TIMP1, NOS2, ADORA1, ESR1, CARD17P, IGF1, SERPINF2, MAP4, IGLL5, ABCC8, APP, TH,
ATP1A2, NTN1, TIE1, CKLF, BLVRA, TAP1, PRDX2, CYSLTR1, OPA1, CAST, PGF, HTR1F, MBP, NPS, MANF, KCNJ13, DNM1L, HBA2, CALM3, CALM2, CALM1, ACKR5, HBA1, INS, NRGN,
DDIT3, PTGDS, FOSB, EDNRB, RYR1, OR4F29, PCNA, PVALB, ANGPT2, KCNK4, CRP, TBCA, TP53, POLE3, GSR, F8, CAV1, SMUG1, MTHFR, F2, MTMR7, HTR1A, TNFRSF1A, SERPINE1, MON1A,
ADAMTS13, MGAM, FKBP1A, ASIC1, SLC1A3, KCNK6, CNOT2, SIRT1, TXN, PPP1R14A, GLUL, NCAN, TRPM5, DIP2A, ALOX5, CHRNA4, GLB1, SPTAN1, SRPX2, P2RY2, HAND2, FIS1, HMGCR, GPR17, CAPN2,
HTR1B, VPS13D, MYLK, ATF4, DUOX2, DUOX1, CXCL12, ASL, PHYHIPL, CALD1, OR10K2, EDN3, PDYN, GRIN1, ACTB, EGR1, HSPA1A, SPHK2, CTSB, IL10, MAP1A, GREM2, VCAM1, TNFRSF12A, TREM2,
NOG, FASLG, TRPC1, RAB33B, HSPA5, HYOU1, EMG1, MMP3, BNIP3, ACTG1, CASKIN1, RIDA, ANO9, CX3CR1, ERN1, GRIN2A, REN, GSTA3, CYP4F22, GSTA4, GSTA2, TRPM7, PAOX, GSTA1, AVP,
LOX, NOX1, AHCYL2, CD34, FLT1, SAR1B, HDAC9, EPO, DUSP5, PTEN, HSD17B10, TRPC4, UBA52, CTNNBIP1, RHOA, AGT, PRDX4, ARHGDIA, PARP2, ANO8, KCNJ8, CACNA1A, ADK, MAP1B, NTF3,
TLR2, MAPK9, MBTPS1, FGF18, GJA1, VIPR1, TBXAS1, BCL2L11, DBH, CST3, TFRC, TEX2, CAPZA3, F2RL1, TRPV4, ADAM17, UHMK1, SPHK1, MOG, PPIC, SCFD1, F12, CCR2, GAPDH, JAK2,
NRG1, HBD, CDNF, NCOA1, NFKBIA, DMRTA1, GSK3B, EPOR, TBXA2R, RBM39, DAP, MYH11, EDN2, CDCA2, MTOR, AKAP6, AHCYL1, RGMB, SLC23A2, ASS1, ATP6V0D1, ANXA5, ECEL1, ZC3H12A, PPBP,
TGFB1, CNTF, GADD45A, HES5, SUMO3, SPP1, BACE1, SERINC2, POU3F4, ATF3, ACAA2, GRM1, KCNJ11, BRD4, CDCA7, SERINC1, PTPA, NAPEPLD, ALOX5AP, SYN1, FOLH1, NFATC3, OGG1, PLAU, GNPNAT1,
BCL2L2, PLA2G1B, HTR1D, APAF1, SUMO2, SLC8A3, CDCA3, LDLR, MMP13, OR6B2, PRDM6, NR3C2, CTSS, ELANE, ACE2, NOS1, EIF2S1, PHYHIP, NACA, GRIP2, AGER, DUSP11, NDRG2, PRDX6, VEGFB,
ZHX2, GADD45G, CCL3, FABP3, TAT, KCNK2, OR10T2, FBXL15, EHMT1, HSP90AA1, MAP3K5, NPAS4, URI1, FUT2, ESR2, RCAN1, FGR, TNKS, CD4, CYBA, LARGE1, ACO2, CSF3, MAG, NF1,
IRAK1, WDR20, TMOD2, RYR3, TRH, ACTA2, GCH1, BBC3, CNGA2, NAA10, F9, GALR2, RGMA, PTH1R, PRB3, P2RX7, NLRP1, IDE, IRF3, KCNA2, MIXL1, S1PR3, GAD2, MSI1, CYSLTR2,
SEMA3A, SNAP23, NFAT5, C3AR1, SMTN, NRN1, CD59, DLG4, SLC24A1, PANX2, LRRC26, BNIP3L, GPER1, MKLN1, UFM1, CDK5, PER3, GET3, GLI1, TNFRSF1B, GRIN3A, ENDOG, SLC6A1, KDR, WDR83,
KCNK10, XIAP, GAL, MAOB, GJC1, KCNQ5, NTS, KCNK13, KEAP1, ADAM11, EGR4, SCARB1, PSAP, TNC, GAD1, HNMT, PDLIM4, IL13RA1, RPL19, FGF13, NOVA1, PTGER1, ACRBP, ALDH18A1, GCSH,
KAT7, PER2, EIF2B5, FGF17, DDAH2, PIR, PRMT1, RAN, IFITM3, CHMP2A, PCYT1A, CNTFR, PROC, BLOC1S6, E2F1, EXTL3, CACNA1B, SIL1, CD200R1, SLC16A7, GFRA1, PTPN13, PICK1, IGLV2-8, APBB1,
ACVRL1, NEUROG2, LIPC, CR2, IKBKG, HNRNPA2B1, UGCG, SLC16A4, NAA50, NEFL, EIF4G1, CST7, SLC16A3, HSPG2, DAND5, GAN, CASK, MRPS7, IARS1, AGTR2, PAX2, XBP1, EPHB2, TSPAN2, ELAVL3,
GRM5, MYD88, HNRNPAB, TSPAN10, GABRA6, HOMER1, PSPN, ATP5MC2, TIMP3, ANXA4, SLC32A1, AGRN, ODC1, TXN2, DNM2, KPNB1
